Organism: Homo sapiens
Source: Enrichr library GO Biological Process 2026
Set type: genes annotated to a Gene Ontology biological process
Resource: http://www.geneontology.org/

Genes (15):
GAB2, SPHK2, ADORA3, LAMP1, FGR, ITGAM, ITGB2, CD177, TAC1, AP1G1, STX4, CD160, KLRC2, HLA-F, F2RL1

Set: Positive Regulation of Leukocyte Degranulation (GO:0043302)
